Relations of Homo sapiens EDEM2 in curated interaction databases, through Pathway Commons

EDEM2 interacts with ABCA2 (BioGRID) [PMID 33961781]; ADGRG5 (IntAct/BioGRID) [PMID 28514442, 33961781]; ALPP (BioGRID) [PMID 33961781]; ANGPT4 (BioGRID) [PMID 33961781]; ANGPTL7 (IntAct/BioGRID) [PMID 28514442, 33961781]; B3GNT2 (IntAct/BioGRID) [PMID 28514442, 33961781]; BLK (IntAct/BioGRID) [PMID 28514442]; BRINP2 (IntAct/BioGRID) [PMID 28514442, 33961781]; BRINP3 (IntAct/BioGRID) [PMID 28514442, 33961781]; BTNL2 (BioGRID) [PMID 33961781]; C3orf33 (IntAct/BioGRID) [PMID 28514442, 33961781]; C8G (IntAct/BioGRID) [PMID 28514442, 33961781]; CANX (BioGRID) [PMID 24910992]; CDHR4 (BioGRID) [PMID 33961781]; CEACAM8 (BioGRID) [PMID 33961781]; CFC1 (BioGRID) [PMID 33961781]; CHST8 (IntAct/BioGRID) [PMID 26186194, 28514442, 33961781]; CHST9 (BioGRID) [PMID 33961781]; CLEC2B (BioGRID) [PMID 33961781]; CLN5 (BioGRID) [PMID 33961781]; CLU (IntAct/BioGRID) [PMID 28514442, 33961781]; CRLF1 (BioGRID) [PMID 33961781]; CYTIP (IntAct/BioGRID) [PMID 26186194, 28514442, 33961781]; DCT (IntAct/BioGRID) [PMID 28514442, 33961781]; DHFR2 (BioGRID) [PMID 33961781].
EDEM2 interacts with DNAJB9 (BioGRID) [PMID 33961781]; DNASE1L1 (BioGRID) [PMID 33961781]; EDEM3 (BioGRID) [PMID 28366632]; EDN3 (BioGRID) [PMID 33961781]; ELSPBP1 (BioGRID) [PMID 33961781]; FAM20C (BioGRID) [PMID 32149426]; FBLN7 (IntAct/BioGRID) [PMID 26186194, 28514442, 33961781]; FBXO2 (BioGRID) [PMID 33961781]; FGG (BioGRID) [PMID 33961781]; GGH (BioGRID) [PMID 33961781]; GPIHBP1 (BioGRID) [PMID 33961781]; GRIN3B (BioGRID) [PMID 33961781]; GXYLT1 (BioGRID) [PMID 33961781]; HACD1 (IntAct/BioGRID) [PMID 28514442, 33961781]; HEPACAM2 (IntAct/BioGRID) [PMID 26186194, 28514442, 33961781]; HLA-E (BioGRID) [PMID 26186194]; HPSE2 (BioGRID) [PMID 33961781]; IGHM (BioGRID) [PMID 33961781]; IL31 (BioGRID) [PMID 33961781]; IL5RA (BioGRID) [PMID 33961781]; ITGAD (BioGRID) [PMID 33961781]; ITGB2 (BioGRID) [PMID 33961781]; KCTD10 (BioGRID) [PMID 31280863]; KIAA1328 (BioGRID) [PMID 33961781]; KIR2DS5 (BioGRID) [PMID 33961781].
EDEM2 interacts with KLK15 (BioGRID) [PMID 33961781]; KLK3 (BioGRID) [PMID 33961781]; LIPG (BioGRID) [PMID 33961781]; LYPD4 (IntAct/BioGRID) [PMID 28514442, 33961781]; LYZL1 (IntAct/BioGRID) [PMID 28514442, 33961781]; MCL1 (IntAct/BioGRID) [PMID 28514442, 33961781]; MCU (IntAct/BioGRID) [PMID 28514442, 33961781]; MXD3 (IntAct/BioGRID) [PMID 28514442, 33961781]; NAAA (IntAct/BioGRID) [PMID 26186194, 28514442]; NCR3 (BioGRID) [PMID 33961781]; OLFM1 (IntAct/BioGRID) [PMID 26186194, 28514442, 33961781]; OMA1 (IntAct/BioGRID) [PMID 28514442, 33961781]; OS9 (IntAct/BioGRID) [PMID 28514442]; P4HB (BioGRID) [PMID 32065582]; PBXIP1 (BioGRID) [PMID 33961781]; PRG2 (BioGRID) [PMID 33961781]; PRR14 (BioGRID) [PMID 33961781]; PSMC5 (IntAct/BioGRID) [PMID 28514442, 33961781]; RIGI (BioGRID) [PMID 32513696]; RLN1 (BioGRID) [PMID 33961781]; RPS3A (IntAct/BioGRID/HPRD) [PMID 16169070]; SDF2L1 (BioGRID) [PMID 33961781]; SEL1L (BioGRID) [PMID 24910992]; SFXN3 (IntAct/BioGRID) [PMID 28514442]; SHH (BioGRID) [PMID 24910992].
EDEM2 interacts with SHISAL1 (BioGRID) [PMID 33961781]; SLC16A10 (IntAct/BioGRID) [PMID 28514442, 33961781]; SLC25A14 (BioGRID) [PMID 33961781]; SLC25A16 (IntAct/BioGRID) [PMID 28514442, 33961781]; SLC35B2 (IntAct/BioGRID) [PMID 28514442, 33961781]; SLC38A10 (IntAct/BioGRID) [PMID 28514442, 33961781]; STIM1 (BioGRID) [PMID 33961781]; SULF2 (BioGRID) [PMID 33961781]; SURF1 (IntAct/BioGRID) [PMID 28514442, 33961781]; SYCE1 (BioGRID) [PMID 33961781]; TAFAZZIN (IntAct/BioGRID) [PMID 26186194, 28514442, 33961781]; TGOLN2 (BioGRID) [PMID 35696571]; THBS2 (IntAct/BioGRID) [PMID 28514442, 33961781]; TIMM29 (IntAct/BioGRID) [PMID 28514442, 33961781]; TMEM30A (IntAct/BioGRID) [PMID 26186194, 28514442, 33961781]; TMEM87A (BioGRID) [PMID 33961781]; TMPRSS11B (IntAct/BioGRID) [PMID 28514442, 33961781]; TMPRSS5 (BioGRID) [PMID 33961781]; TMTC4 (IntAct/BioGRID) [PMID 28514442, 33961781]; TNFRSF1B (BioGRID) [PMID 33961781]; TVP23C (IntAct/BioGRID) [PMID 28514442, 33961781]; TXNDC11 (IntAct/BioGRID) [PMID 28514442, 32065582, 33961781]; UGGT2 (BioGRID) [PMID 33961781]; UHMK1 (IntAct/BioGRID) [PMID 28514442, 33961781]; UQCC1 (BioGRID) [PMID 33961781].